Organism: Gallus gallus
Source: Gene Ontology annotations
Aspect: biological process
Evidence codes: IBA biological aspect of ancestor; IEA electronic annotation

Genes annotated directly (1):
- ZNF366 (zinc finger protein 366): involved in, IBA; IEA

Genes annotated directly: involved in, IEA (5):
BRCA1, CDK12, CNOT1, CNOT9, VPS18

GO term: negative regulation of intracellular estrogen receptor signaling pathway
Any process that stops, prevents, or reduces the frequency, rate or extent of the activity of an intracellular estrogen receptor signaling pathway.
Identifier: GO:0033147
Synonyms: negative regulation of estrogen receptor signalling pathway
Parent terms: is a negative regulation of intracellular steroid hormone receptor signaling pathway; is a regulation of intracellular estrogen receptor signaling pathway
Regulates: negatively regulates estrogen receptor signaling pathway
